Organism: Homo sapiens
Source: Probes & Drugs

Targets (5):
- PTGER2 (prostaglandin E receptor 2): biochemical pActivity 7.47
- PTGER4 (prostaglandin E receptor 4): biochemical pActivity 6.45
- PTGER1 (prostaglandin E receptor 1): biochemical pActivity 6.92
- PTGFR (prostaglandin F receptor): biochemical pActivity 5.03
- PTGER3 (prostaglandin E receptor 3): biochemical pActivity 7.3

Compound: MISOPROSTOL
